# oligosaccharide binding

Organism: Bos taurus
Source: Gene Ontology annotations
Aspect: molecular function
Evidence codes: IBA biological aspect of ancestor; IEA electronic annotation; ISS sequence or structural similarity

Binding to an oligosaccharide, a molecule with between two and (about) 20 monosaccharide residues connected by glycosidic linkages.

Genes annotated directly (5):
- SELP (selectin P): enables, IEA; ISS; IBA
- SELE (selectin E): enables, IBA; IEA
- COLEC11 (collectin subfamily member 11): enables, ISS; IEA
- LOXL2 (lysyl oxidase like 2): enables, IEA; ISS
- SELL (selectin L): enables, IEA; ISS; IBA

Genes annotated directly: enables, IBA (5):
LOC508016, G3N3R4, A0A3Q1M229, LOC618581, CHID1

Further genes annotated to more specific terms (2):
LGALS12, LGALS1

Identifier: GO:0070492
Parent terms: is a carbohydrate binding
Child terms with annotated genes: disaccharide binding (2)
